PMC4458022-12967 2015 490 MOESM2 ESM.xls-A Vs C down-Unnamed 17
Homo sapiens, Enrichr library Rummagene signatures

Study: PMC4458022
Set type: gene sets mined from supplementary tables of open-access papers
Resource: https://rummagene.com/

Labelled down (968):
ARHGEF15, PLEKHA2, NOMO2, DNAJC25-GNG10, ZNF488, ATG10, HOXC13, SYT9, PYGL, KALRN, MTHFSD, BTG1, DLGAP4, ZNF710, RAET1E, ANKFN1, CHST9, PPP1R16A, MYBPC1, BACH1, FAM171B, LAMC1, ADAM20, ADAMTS9, PSME4,
OR2A4, PKNOX2, MYH1, LRRC40, KIF27, CLPB, CEP250, ABCD1, PHC2, SNAP25, USP3, HEY2, LMO1, KTI12, SLC47A2, CRPPA, KCTD1, SFRP4, ULBP2, ZNF652, CEP152, CELF2, CLCA4, TOM1, RBFOX1,
HOXD1, SORBS2, NDUFAF6, RBM25, KRTAP5-10, PSMG3, NCBP2L, ENG, EDNRB, NLGN4Y, RIPOR1, SLC66A2, TPT1P8, ADPGK, FBXO34, RCCD1, CLSTN3, KIZ, ACCS, TMOD2, ADCY8, KCND3, MYO1B, SYNJ2BP, AS3MT,
SHC3, CHRM2, TCL1A, GDPD3, NUTM2D, CNR2, MTCL1, PABPC1L2B, DCTN1, APOL1, MRGPRF, RAB11B, MACC1, NAPRT, SPATA13, CADM2, KCNIP4, NAPA, ENTPD1, SRP14, SLC25A52, FUT4, PCOLCE, DPP10, PPFIBP1,
APOL2, CSE1L, MPRIP, FUS, GML, SLC25A51, LRMDA, CSTF3, SERINC5, PUM1, SMIM12, ZBTB20, L3MBTL4, ALDH3A1, MYO9A, MAPT, PGM5, NMNAT1, ITGA2, VTCN1, LEMD1, GNAO1, KRT12, RXFP1, PSCA,
GRHL3, UNC45A, PAK5, PTRH1, TMEM25, UBB, LRCH1, ELFN1, LETM2, CNTFR, CASP5, ANKEF1, BBS4, KREMEN1, TTLL5, ICMT, HCN4, KMT2A, TRIM41, LGR4, TNR, LY86, MTHFD2, ARHGAP28, KCNJ13,
RPTOR, SNX29P2, TMEM64, LRRC8C, NCKAP5, EXOSC10, RNF32, TRIM46, CLCN6, SYNM, MICALL2, COTL1, CDK6, RNF43, TMED7, ST3GAL2, TET2, PAK3, OR6F1, RYR3, SLIT3, MTRFR, LYNX1, ZFP2, TTLL10,
ZNF593, RGS3, LNX1, BEGAIN, SIRPG, PFKFB3, PLEKHM1, SETMAR, MTUS1, NUTM2E, NPSR1, ST3GAL6, MOCOS, PRKG1, DLST, BDKRB1, AMPD2, BRD7, IGF2R, PAX6, MYH4, MOB2, HIPK1, XKR4, KIRREL3,
ARHGEF7, SLC12A6, EFCAB3, RASGRF2, GOLM2, ODAD2, WNT11, G0S2, ORMDL3, TTC23, SPPL2C, TLX3, TXNDC12, ARHGAP15, GRK6, HTR2C, MID1IP1, ABCC9, AKR1C2, USP8, HERPUD1, RBP2, MRPL23, NRG1, OR13G1,
GTF2F1, RPH3AL, TPM1, TBX5, GLIS3, ATP8A1, ADAM21, IFFO1, CWF19L1, CNOT10, ZSCAN2, ITPR1, NRXN2, CLIP4, EFS, TICAM2, LRRN2, HMX1, EIF2B5, PDHB, POPDC3, CRYGD, ALG1L2, RRP7A, TBC1D22A,
RASSF8, STAG2, ACTC1, SLC16A12, SPINK13, SMG6, ARHGAP11A, CBX7, CNPY2, CABLES1, TAB3, NEK6, GRAP2, ZNF354B, DSEL, CHRNA5, MELTF, CCNJ, ACSL6, RBM19, DHRS4, KSR2, NOMO3, TCF7, SLIT2,
ITK, RORB, TBCE, CERS3, AQP4, SYT2, STX3, PLXNB3, OR9Q1, APOBEC3F, KCNJ15, BCAT2, NUP214, VLDLR, SLC6A17, ZEB2, HECTD2, SVIL, TP73, MYOM3, RNF139, SYNE1, SLC25A25, ZNRF1, FAR2,
LHFPL3, ULBP1, GALM, CACNA1G, RAD50, ATF2, AKAP6, TRMT2A, SPINK7, BNIP2, MAGI2, CADM1, FLOT2, MPC1, CALCRL, ADGRL1, ALDH1L2, TRIM16L, ZMYM5, SMO, PINX1, CLCN1, NCKAP5L, MUC20, RIC3,
FAAP20, ADAM7, DUSP5, DUSP8, BNIP3, KLHL1, ABCD4, LMCD1, KATNIP, NQO2, CLIC5, ZRANB2, PDZRN3, WSCD1, PPP1R2B, TOLLIP, NPR1, GALNT9, TSPAN33, GIGYF2, TRIM16, EXO5, DENND6A, CDX1, STAT4,
PTGER3, RAB30, SGO1, CTAGE15, ZNF608, PTPRN2, CD247, SYN3, CAMTA1, ITGAV, MPPED2, TUBA4A, BSN, ADCYAP1, CHN1, OXCT1, NICN1, BICDL2, PDPK1, TRAF3IP2, PLCE1, MIA2, FXYD6, FIGNL2, GATM,
APBA1, ARNT2, PUS7L, SIRPB1, NSRP1, RRP12, KLK1, CPA3, DNAJA2, STARD10, HSPB8, ASIC2, FLI1, MICB, TIPE3, RAD51D, BORCS7, DHH, MAP3K9, ZNF219, MBNL1, HEATR4, SCG5, HSFY2, SIX1,
SAT1, CYB5D2, TTC39C, ADARB1, SNX20, NCOA3, SLC6A13, PSMD6, SERHL, PIWIL4, CSPG4, RD3, MYH8, BMP8A, KRTAP5-7, EI24, CLNK, ACKR3, PITPNC1, CTAGE4, PHOX2B, BHLHE22, TTYH2, CATSPERB, FLYWCH1,
ALDH3A2, MAL2, MYH11, PTGDS, JPT1, GRTP1, TMED10, CWC22, ENPP4, PRKD1, UVRAG, THBS1, UBA6, TMEM132D, BMP8B, KIF13B, ZMIZ1, AKR1C1, DSG1, EMX2, TAOK1, CLK3, PEDS1, SBF2, KLF7,
WLS, SLCO3A1, SHISA6, TTC36, CPB1, ASRGL1, ISM1, ITGB2, ZNF32, KHDC1, CKAP4, ACSF3, PDK2, SRGAP3, ZBED3, CTAGE9, KLHDC1, E2F5, TPRG1, AVPR1A, PRPF31, LRFN2, PRKAR1B, PEG3, SUPT4H1,
COL4A3, PRDM16, L3MBTL3, PTHLH, NR2F2, LAMA1, SLC9A9, MSTO1, CHRNA4, KCNB2, OPLAH, TMED7-TICAM2, KCNJ10, EXTL3, PDK1, IDS, BAHD1, PRKCZ, PDPK2P, ATOSA, ARHGAP22, IL12RB2, TTC28, CHRNB3, PPP1R2P1,
PALD1, LCN6, NUTM2G, DGCR8, RIMBP2, PTPN14, SERPINE1, DAAM2, IL15RA, CRTC3, MPDZ, POU2AF1, PPP1R35, SELPLG, MROH7, GAS6, ITGA5, PEBP4, SNX29, LSAMP, ZNF23, CACNA2D3, LSM1, NEDD9, MORC2,
GTF2A1, SLC35F3, HDAC7, BCAN, STAR, OR10J1, DSG4, CXCL14, ENHO, SCAMP5, DEPDC1, TMEM9B, CDK5RAP3, EZHIP, NRP1, MYLK, TRMT61A, LRP8, HTR2A, TRABD2B, CC2D2B, RNF217, MYL9, UBAC2, DHCR24,
MEF2C, ATP5MC2, CLTB, NAV2, GHRL, BMF, FREM2, RNF41, MTNR1A, TMPRSS11F, CASTOR2, FN1, IFNG, SYT13, PRR7, PSMD5, HTT, SMURF1, PDE5A, UPK3B, NSUN4, NF1, GTF2A2, SH3BP4, COG5,
SASH1, TEN1, PCMTD1, FMR1, NREP, DLG2, IQCF5, MYCN, SPNS3, APOL3, RAET1L, HSFY1, MSI2, ASB13, MEIS2, FBXO38, PTPRB, RIPOR3, GNAS, VSTM2B, VAC14, ANKRD6, BHLHE40, PRDM6, RRP7BP,
APOL4, CFAP418, ZNF474, ZNF512B, KRTAP5-2, MCTP1, CTNNA2, MICA, CACNB2, DPH6, GPSM1, CFAP157, NCBP2, WDTC1, RERG, UQCRB, NOL4L, TPT1, NPEPPS, TEAD1, BMPR1B, RNF130, RXRG, LINGO1, SFRP1,
KHDC1L, SIGLEC10, JUP, LRP11, PFN2, ALDH1L1, PPP1R2, SNRNP27, GABRP, KCNJ8, ZNRF3, KCNJ14, GATA6, SLC28A3, MTA1, ZNF341, MAL, CYTH2, LRRC75A, ANXA7, RCC1L, OCA2, LRRC58, MIB2, CRK,
TRIM7, ARRB1, PPP2R2D, SMYD3, TACR3, AGBL1, PCBP2, TM6SF1, CACNA1A, POU2F3, CDKN2A, RXYLT1, GNGT1, CCPG1, OR2A42, GNG12, CFAP20DC, MAST4, DPY19L2P2, TENM2, CRISPLD2, MSH2, DARS1, NOTCH1, FAM20C,
ADGRD1, REV3L, RIMKLB, DDN, TMEM184B, BABAM2, EIF4E, CTAGE6, CDK3, TTC4, CKMT2, HLX, AHI1, CYSRT1, LUZP1, TMEM202, EPCAM, SIGLEC11, FAM184B, EGFLAM, TGFA, CASTOR3P, ASH1L, TOPORS, LARP6,
KIF26B, CASP4, ZNF354A, NUTM2F, NEK8, FAS, ITGA6, SBSPON, DNAAF4, TEX26, CRYGC, OOEP, XBP1, KDM4C, CHMP6, PLXNA4, SEMA6D, USH2A, GREB1L, KCNMB2, NSUN5P2, ATP8B3, PEDS1-UBE2V1, LOXL1, MYO3B,
PFKL, AVPR2, DPY19L2P1, SACK1A, LY6E, SNX27, CYP19A1, DSG2, GTF2E2, ACTA2, PPP1R36, NDUFB6, NOMO1, UTY, PDE4D, CRYGB, LHX1, EHMT2, MGMT, PARD6G, NUTM2A, STRIP1, HOXA11, TMEM254, THY1,
PAIP2B, FBXO24, RNF186, CDKN2B, STEAP1, OR2A7, SPTBN1, ABLIM2, NEURL1B, CIBAR1, NHS, GGA3, FSTL4, NLGN4X, FUT8, RBM12B, STK32A, MAPKBP1, KCNN3, FOCAD, ARHGAP19, CD209, FARP1, DLX6, MYO1D,
CARHSP1, WDR81, SEC62, TMEM109, KLRG1, SACS, CHID1, ITGA9, MEAK7, EYA3, ACR, GPC5, NAV1, RMP64, PLD5, BCL7A, BMP1, CLK4, IQCC, GSTK1, RNF144A, PPP2R5C, BANK1, CABP1, NOP14,
DHRSX, RFX4, INO80, RRM1, SCTR, CBFA2T3, MCC, CLK1, KDM1A, UNKL, PATL1, MTX3, HDAC1, CACNB4, CTAGE8, DNAJC25, ITGA1, APOBEC3H, CAPN15, AKR1C4, TTN, LIMA1, NNT, ULBP3, IDO1,
NPPA, PRR5L, KIF9, ENOX1, DTYMK, DLG5, ARHGEF4, GRK3, MLLT6, DNAJC4, RAB11FIP2, NSUN5, VPS13B, HNF1A, XXYLT1, PPWD1, TFPI, FOXN3, FLCN, SLC39A11, FGF14, SPATA3, RBM15, HIVEP2, TRIM25,
RUNDC3A, USP2, TENM4, ZNF582, PIGB, RCAN3, STEAP1B, AEBP2, TMEM161B, FXYD6P3, OSTM1, LPGAT1, TMPRSS4, GMDS, TUBA1B, TP53I13, CLASP1, INTU, MARCHF10, TMEM154, PNKD, SLC25A21, DPY19L2, RAET1G, SEPTIN4,
NARF, ALG1, SLX4, KCNK12, RUNX2, TSPAN9, KLC2, ZFTA, FAM163A, TJP1, LCMT1, DPYD, SERHL2, CHD9, CIDEA, APOBEC3G, NAA38, CYFIP2, CAV2, SLC47A1, FRMD6, SLC16A7, FTCD, SLIT1, NANP,
PRTG, TMEM61, KANSL1, CTAGE1, NDUFV2, TMEM139, BDNF, CARNMT1, RALGPS1, RCAN2, RGL1, TFPT, APOBEC3D, CATIP, OR2A1, APOBEC3B, IL36RN, DHRS4L2, MVD, MOBP, SH3BP5, TEX36, SIK3, CLRN1, DUS4L,
TFPI2, NAALADL2, LPIN1, ACOX1, CDH12, PGAP6, LIPA, LMO3, MTMR9, CLSTN2, EMC3, EPB41L4A, HORMAD2, NUTM2B, SNTG2, DDX25, HAND2, SIGLEC16, CACNA1C, CAMTA2, VCAN, VASH1, EXOC2, TRAF4, SLC37A1,
AKR1C3, ZMPSTE24, WEE2, PRKCE, IQCH, MAD2L1, ECE1, PARM1, DOCK2, BCDIN3D, DHRS4L1, TEX12, FAM120A, ASB1, MYH2, LYNX1-SLURP2, USP12, EYA4
